# component 12 iModulon

Organism: Staphylococcus aureus USA300
Source: iModulonDB, dataset staph_precise
Method: independent component analysis of an RNA expression compendium

Member genes:
- yjbB (USA300HOU_RS00550): Na/Pi cotransporter [Inorganic ion transport and metabolism]
- USA300HOU_RS00900: hypothetical protein
- dppA (USA300HOU_RS01220): nickel ABC transporter substrate-binding protein [Amino acid transport and metabolism]
- USA300HOU_RS06685: hypothetical protein
- USA300HOU_RS10555: chemotaxis inhibitory protein
- ureA (USA300HOU_RS12380): urease subunit gamma [Amino acid transport and metabolism]
- ureB (USA300HOU_RS12385): urease subunit beta [Amino acid transport and metabolism]
- ureC (USA300HOU_RS12390): urease subunit alpha [Amino acid transport and metabolism]
- semB (USA300HOU_RS12720): MFS transporter [Inorganic ion transport and metabolism]
- yhbJ (USA300HOU_RS12725): multidrug efflux protein [Defense mechanisms]
- hrtB (USA300HOU_RS12775): hemin ABC transporter permease [Inorganic ion transport and metabolism]
- stpC (USA300HOU_RS13630): lantibiotic ABC transporter ATP-binding protein [Defense mechanisms]
- USA300HOU_RS13740: hypothetical protein

Function: Urea Metabolism
Category: Miscellaneous Metabolism
